Structure: genital disc
Species: Drosophila melanogaster
Database: Alliance of Genome Resources curated wild-type expression
Description: Imaginal disc that gives rise to the internal and external genitalia, analia and adult hindgut (Cohen, 1993). It is located just anterior to the anus of the larva, connected to the epidermis by a thick stalk at the posterior of the disc (Epper and Nothiger, 1982).
Identifier: FBbt:00001784
Parent terms: is a imaginal disc
Child terms with annotated genes: male genital disc (37); female genital disc (26); anterior-posterior compartment boundary of the genital disc (1); female genital primordium (2); male genital primordium (7); anal primordium (1)

Genes expressed here (27):
- Btk (Bruton tyrosine kinase): (pupal stage, RNA in situ) PMID:2129225
- rn (rotund): (prepupal stage P2, RNA in situ) PMID:2496007; (prepupal stage P1, RNA in situ) PMID:2496007
- Nos (Nitric oxide synthase): (third instar larval stage, protein function) PMID:8929533; (pupal stage, protein function) PMID:8929533
- otk2 (off-track2): (third instar larval stage, immunohistochemistry) PMID:25010066
- ds (dachsous): (third instar larval stage, in situ reporter) PMID:7601355
- cad (caudal): (embryonic stage 15, in situ reporter) PMID:16319117; (larval stage, in situ reporter) PMID:10446270; 1 more
- ss (spineless): (third instar larval stage, RNA in situ) PMID:9573046
- Pen (Pendulin): (wandering third instar larval stage, in situ reporter) PMID:21343364
- Hr39 (Hormone receptor-like in 39): (larval stage, RNA in situ) PMID:18077584; (larval stage, in situ reporter) PMID:18077584
- Egfr (Epidermal growth factor receptor): (larval stage, RNA in situ) PMID:3093080
- dsx (doublesex): (third instar larval stage, in situ reporter) PMID:20454565; (second instar larval stage, in situ reporter) PMID:20454565; 1 more
- Ras85D (Ras oncogene at 85D): (third instar larval stage, transcript expression) PMID:3097510
- dally (division abnormally delayed): (third instar larval stage, in situ reporter) PMID:10421371
- Myo31DF (Myosin 31DF): (pupal stage, in situ reporter) PMID:20832313
- sns (sticks and stones): (pupal stage P5(ii), in situ reporter) PMID:22841645
- hh (hedgehog): (wandering third instar larval stage, in situ reporter) PMID:1394430
- Abd-B (Abdominal B): (embryonic stage 15, in situ reporter) PMID:16319117; (embryonic stage 15, immunohistochemistry) PMID:16319117; 1 more
- ken (ken and barbie): (third instar larval stage, northern) PMID:14518006
- Ras64B (Ras oncogene at 64B): (third instar larval stage, transcript expression) PMID:3097510
- Art4 (Arginine methyltransferase 4): (third instar larval stage, in situ reporter) PMID:17459088
- heca (headcase): (embryonic stage 15, in situ reporter) PMID:16319117; (embryonic stage 15, in situ reporter) PMID:8575315; 1 more
- sna (snail): (embryonic stage 15, immunohistochemistry) PMID:8620833
- RYBP (Ring and YY1 Binding Protein): (third instar larval stage, RNA in situ) PMID:16125914; (third instar larval stage, immunohistochemistry) PMID:16125914
- esg (escargot): (embryonic stage 15, immunohistochemistry) PMID:8620833; (embryonic stage 16, northern) PMID:1571289
- Rap1 (Rap1 GTPase): (third instar larval stage, transcript expression) PMID:3097510
- Met (Methoprene-tolerant): (wandering third instar larval stage, in situ reporter) PMID:28522854
- kirre (kin of irre): (pupal stage P5(ii), in situ reporter) PMID:22841645

Further genes annotated to more specific terms (33):
abd-A, al, ap, bab1, bab2, bnl, btl, caup, Cdk1, ci, Decay, Dll, dpp, Dr, dve, en, eyg, gcm, gsb, gsb-n, hid, htl, lz, Myo61F, Ndg,
prd, puc, rpr, TfAP-2, tnc, toe, tsh, wg
